Organism: Homo sapiens
Source: Enrichr library Rare Diseases AutoRIF ARCHS4 Predictions
Set type: genes associated with a disease
Resource: https://amp.pharm.mssm.edu/geneshot/

Genes (200):
ABCA7 ACAP1 ADAM8 ADCY7 ADGRE5 AKNA ALOX5 APBB1IP APOBR ARAP1 ARHGAP25 ARHGAP27 ARHGAP30 ARHGAP4 ARHGAP45 ARHGAP9 ARHGEF1 ARHGEF18 ARRB2 ATP2A3 BCL3 BLK CARD11 CARMIL2 CCDC69
CCDC88B CCDC88C CD19 CD37 CD3E CD40 CD48 CD53 CDC42SE1 CORO1A CORO7 COTL1 CRTC2 CSF2RB CSK CYBA CYBC1 CYTH1 CYTH4 DEF6 DENND1C DENND4B DOCK2 DOCK8 DOK3
EFHD2 EHD1 ELF4 ELL ETS1 EVI2B FAM53B FBRS FCMR FCRLA FGD3 FGR FMNL1 FNBP1 GBP2 GMIP GNAI2 GPSM3 GRK2 GRK6 HCK HCLS1 HLA-A HLA-B HLA-C
HLA-DRB1 HLA-E ICAM3 IKZF1 IL10RA IL16 IL4R INPP5D IRF5 IRF9 ISG20 ITGAL ITGAX JAK3 KIAA0040 KLF13 LAPTM5 LCP1 LCP2 LGALS9 LILRB2 LILRB3 LIMD2 LITAF LRCH4
LSP1 LYN MAN2B1 MAP4K1 MOB3A MX2 MYO1F MYO1G MYO9B NADK NBEAL2 NCF1 NCF1B NCF1C NCF2 NCF4 NCKAP1L NFKB2 NLRC5 NOD2 NRROS NUP210 OGFR OSCAR P2RX5
P2RY8 PACS1 PARP10 PARVG PAX5 PIK3AP1 PIK3CD PIK3R5 PILRA PLCB2 PLEKHA2 PPM1M PPP1R18 PPP6R1 PRKCD PSD4 PTK2B PTPN6 RAC2 RAPGEF1 RASAL3 RASGRP2 RASSF5 RCSD1 RELB
RFTN1 RGS14 RHOG RIN3 RPS6KA1 RUNX3 SASH3 SBNO2 SELPLG SEPTIN9 SH3BP1 SHKBP1 SIPA1 SMAP2 SP140 SPI1 STAT5B STAT6 STK40 STXBP2 SUN2 SYK TAGAP TAP1 TBC1D10C
TCIRG1 TFEB TGFB1 THEMIS2 TLR9 TMC6 TMC8 TNFRSF14 TNFRSF1B TNIP1 TRAF1 TRIM25 TYK2 UBALD2 UNC13D UNC93B1 VASP VAV1 VSIR WAS WDFY4 WIPF1 XPO6 XXBAC-BPG246D15.9 ZDHHC18

Gene list: Lymphoma small cleaved-cell diffuse
